# frontotemporal dementia and/or amyotrophic lateral sclerosis 7

Organism: Danio rerio
Source: Alliance of Genome Resources disease annotations
Evidence codes: IEA electronic annotation

A frontotemporal dementia and/or amyotrophic lateral sclerosis that has material basis in heterozygous mutation in CHMP2B on 3p11.2.

Associated genes (3):
- chmp2a (charged multivesicular body protein 2A): implicated via orthology, IEA based on DID4 (Sce)
- chmp2ba (charged multivesicular body protein 2Ba): implicated via orthology, IEA based on CHMP2B (Hsa)
- chmp2bb (charged multivesicular body protein 2Bb): implicated via orthology, IEA based on CHMP2B (Hsa)

Identifier: DOID:0111227
Synonyms: ALS17; ALS17 (FORMERLY); amyotrophic lateral sclerosis 17; AMYOTROPHIC LATERAL SCLEROSIS 17 (FORMERLY); amyotrophic lateral sclerosis type 17; CHMP2B-RELATED
Parent terms: is a Frontotemporal Dementia and/or Amyotrophic Lateral Sclerosis
